# Sulfur oxidoreductases, disulfide as acceptor (OXRSD)

Organism: Drosophila melanogaster
Source: FlyBase gene groups

Unclassified sulfur oxidoreductases, disulfide as acceptor (OXRSD-U) (2):
- MsrA (Methionine sulfoxide reductase A)
- SelR (Selenoprotein R)

Glutaredoxins (GRX) (4):
Grx1 Grx1t Grx3 Grx5

Gamma-interferon-inducible lysosomal thiol reductases (GILT) (5):
CG41378 CG9427 GILT1 GILT2 GILT3

Identifier: FBgg0001010
Parent terms: subgroup of Sulfur group oxidoreductases (OXRS)
Child terms with annotated genes: Unclassified sulfur oxidoreductases, disulfide as acceptor (OXRSD-U) (2); Glutaredoxins (GRX) (4); Gamma-interferon-inducible lysosomal thiol reductases (GILT) (5)
